Organism: Homo sapiens
Source: GenCC gene-disease validity submissions

Genes (1):
- GOLGA2 (golgin A2): strong (autosomal recessive, Labcorp Genetics (formerly Invitae)) PMID:26742501 PMID:30237576; strong (autosomal recessive, G2P) PMID:26742501 PMID:34424553; strong (autosomal recessive, PanelApp Australia) PMID:26742501 PMID:30237576

Disease: developmental delay with hypotonia, myopathy, and brain abnormalities
Identifier: MONDO:0859375
